Organism: Homo sapiens
Source: Probes & Drugs

Targets (5):
- CYP1A2 (cytochrome P450 family 1 subfamily A member 2): biochemical pActivity 5.35
- CYP2C19 (cytochrome P450 family 2 subfamily C member 19): biochemical pActivity 5.6
- CYP2C9 (cytochrome P450 family 2 subfamily C member 9): biochemical pActivity 5.2
- CYP3A4 (cytochrome P450 family 3 subfamily A member 4): biochemical pActivity 5.1
- MAPT (microtubule associated protein tau): biochemical pActivity 4.8

Compound: PD231664
